Organism: Homo sapiens
Source: Comparative Toxicogenomics Database

Marker or mechanism genes (12):
- SPOP (speckle type BTB/POZ protein): PMID 29295717
- STAT5A (signal transducer and activator of transcription 5A): PMID 15609129
- HIF1A (hypoxia inducible factor 1 subunit alpha): PMID 20526721
- TP53 (tumor protein p53): PMID 29295717
- MYC (MYC proto-oncogene, bHLH transcription factor): PMID 29295717
- SLC2A1 (solute carrier family 2 member 1): PMID 20526721
- CDH1 (cadherin 1): PMID 29295717
- FOXA1 (forkhead box A1): PMID 29295717
- PTEN (phosphatase and tensin homolog): PMID 29295717
- AGTR1 (angiotensin II receptor type 1): PMID 8389152
- BCAR1 (BCAR1 scaffold protein, Cas family member): PMID 29295717
- CA9 (carbonic anhydrase 9): PMID 20526721

Disease: Carcinoma, Ductal
Identifier: MESH:D044584
